Organism: Homo sapiens
Source: miEAA, miRBase Seed family mature

microRNAs (1):
hsa-miR-6715a-3p

microRNA set: CAAACCA
